Organism: Homo sapiens
Source: TargetScan Human 7.2
Method: predicted from conserved seed matches in 3' UTRs; 8mer sites are usually the strongest, then 7mer-m8 and 7mer-A1

Predicted targets whose best site is 3comp (1):
- WSB1 (WD repeat and SOCS box containing 1)

Predicted targets whose best site is 7mer-a1 (2):
LRRC8A, PITPNM3

Predicted targets whose best site is 7mer-m8 (39):
HRK, CALN1, RCC2, NRCAM, GAP43, TCF7L2, FZD5, SLA, FUBP3, PITPNM2, AP1G1, NDST1, CASK, NEURL4, DRGX, ATP2B2, BRMS1L, MYEOV, EMX2, CDK6, NFIA, ZCCHC24, HOXB2, PHC2, SHANK3,
AMMECR1L, WIZ, BDNF, MAPRE3, DSE, CTDSP2, AMMECR1, NFIC, SMARCD1, KMT5B, AJAP1, SETD1B, ZNF362, IFFO2

Predicted targets whose best site is 8mer (21):
TMOD2 RFX3 SATB2 JPH3 ZCCHC14 SATB1 PLCD1 LIN54 OXSR1 CASTOR2 TAF5 EGR1 TMC7 BNC2 ZBTB34 GLYR1 DUSP7 SLC16A2 TJP1 MAPRE2 SOX4

microRNA family: miR-191-5p
